# Spina bifida

Organism: Homo sapiens
Source: Enrichr library Rare Diseases GeneRIF Gene Lists
Set type: genes associated with a disease
Resource: https://www.ncbi.nlm.nih.gov/gene/about-generif

Genes (139):
- ABCC2 (ATP binding cassette subfamily C member 2)
- AFP (alpha fetoprotein)
- AHCY (adenosylhomocysteinase)
- ALDH1A2 (aldehyde dehydrogenase 1 family member A2)
- ALDH1L1 (aldehyde dehydrogenase 1 family member L1)
- ALX1 (ALX homeobox 1)
- AMD1 (adenosylmethionine decarboxylase 1)
- AMT (aminomethyltransferase)
- APEX1 (apurinic/apyrimidinic endodeoxyribonuclease 1)
- APOB (apolipoprotein B)
- APOE (apolipoprotein E)
- ATIC (5-aminoimidazole-4-carboxamide ribonucleotide formyltransferase/IMP cyclohydrolase)
- BHMT (betaine--homocysteine S-methyltransferase)
- BHMT2 (betaine--homocysteine S-methyltransferase 2)
- BMP4 (bone morphogenetic protein 4)
- BRCA1 (BRCA1 DNA repair associated)
- C9orf72 (C9orf72-SMCR8 complex subunit)
- CARM1 (coactivator associated arginine methyltransferase 1)
- CBS (cystathionine beta-synthase)
- CCL2 (C-C motif chemokine ligand 2)
- CELSR1 (cadherin EGF LAG seven-pass G-type receptor 1)
- CFL1 (cofilin 1)
- CGB3 (chorionic gonadotropin subunit beta 3)
- CHKA (choline kinase alpha)
- CITED2 (Cbp/p300 interacting transactivator with ED-rich tail 2)
- CMA1 (chymase 1)
- COMT (catechol-O-methyltransferase)
- COQ3 (coenzyme Q3, methyltransferase)
- CREBBP (CREB binding lysine acetyltransferase)
- CTH (cystathionine gamma-lyase)
- CUBN (cubilin)
- CYP26A1 (cytochrome P450 family 26 subfamily A member 1)
- CYP26B1 (cytochrome P450 family 26 subfamily B member 1)
- CYP26C1 (cytochrome P450 family 26 subfamily C member 1)
- DHFR (dihydrofolate reductase)
- DNMT1 (DNA methyltransferase 1)
- DNMT3A (DNA methyltransferase 3 alpha)
- EP300 (EP300 lysine acetyltransferase)
- ERCC2 (ERCC excision repair 2, TFIIH core complex helicase subunit)
- FOLH1 (folate hydrolase 1)
- FOLR1 (folate receptor alpha)
- FOLR2 (folate receptor beta)
- FOLR3 (folate receptor gamma)
- FOXO1 (forkhead box O1)
- FPGS (folylpolyglutamate synthase)
- FTCD (formimidoyltransferase cyclodeaminase)
- FUZ (fuzzy planar cell polarity protein)
- FZD3 (frizzled class receptor 3)
- GAMT (guanidinoacetate N-methyltransferase)
- GART (phosphoribosylglycinamide formyltransferase, phosphoribosylglycinamide synthetase, phosphoribosylaminoimidazole synthetase)
- GCKR (glucokinase regulator)
- GGH (gamma-glutamyl hydrolase)
- GLDC (glycine decarboxylase)
- GLI2 (GLI family zinc finger 2)
- GNMT (glycine N-methyltransferase)
- GPC5 (glypican 5)
- GRHL3 (grainyhead like transcription factor 3)
- HES7 (hes family bHLH transcription factor 7)
- HK1 (hexokinase 1)
- HLA-DQB1 (major histocompatibility complex, class II, DQ beta 1)
- HLA-DRA (major histocompatibility complex, class II, DR alpha)
- HLA-DRB1 (major histocompatibility complex, class II, DR beta 1)
- HLA-DRB3 (major histocompatibility complex, class II, DR beta 3)
- HLA-DRB4 (major histocompatibility complex, class II, DR beta 4)
- HLA-DRB5 (major histocompatibility complex, class II, DR beta 5)
- HMOX1 (heme oxygenase 1)
- ICMT (isoprenylcysteine carboxyl methyltransferase)
- IL13 (interleukin 13)
- IL18 (interleukin 18)
- IRF6 (interferon regulatory factor 6)
- ITPK1 (inositol-tetrakisphosphate 1-kinase)
- JARID2 (jumonji and AT-rich interaction domain containing 2)
- LEPR (leptin receptor)
- LRP6 (LDL receptor related protein 6)
- MARK2 (microtubule affinity regulating kinase 2)
- MAT1A (methionine adenosyltransferase 1A)
- MAT2A (methionine adenosyltransferase 2A)
- MAT2B (methionine adenosyltransferase 2 non-catalytic beta subunit)
- MGMT (O-6-methylguanine-DNA methyltransferase)
- MTHFD1 (methylenetetrahydrofolate dehydrogenase, cyclohydrolase and formyltetrahydrofolate synthetase 1)
- MTHFD2 (methylenetetrahydrofolate dehydrogenase (NADP+ dependent) 2, methenyltetrahydrofolate cyclohydrolase)
- MTHFR (methylenetetrahydrofolate reductase)
- MTHFS (methenyltetrahydrofolate synthetase)
- MTR (5-methyltetrahydrofolate-homocysteine methyltransferase)
- MTRR (5-methyltetrahydrofolate-homocysteine methyltransferase reductase)
- NAT1 (N-acetyltransferase 1)
- NAT2 (N-acetyltransferase 2)
- NNMT (nicotinamide N-methyltransferase)
- NOG (noggin)
- NOS1 (nitric oxide synthase 1)
- NOS2 (nitric oxide synthase 2)
- NOS3 (nitric oxide synthase 3)
- OGG1 (8-oxoguanine DNA glycosylase)
- PAPPA (pappalysin 1)
- PARD3 (par-3 family cell polarity regulator)
- PAX3 (paired box 3)
- PCMT1 (protein-L-isoaspartate (D-aspartate) O-methyltransferase)
- PCSK9 (proprotein convertase subtilisin/kexin type 9)
- PCYT1A (phosphate cytidylyltransferase 1A, choline)
- PDGFRA (platelet derived growth factor receptor alpha)
- PON1 (paraoxonase 1)
- PORCN (porcupine O-acyltransferase)
- PRKCA (protein kinase C alpha)
- PRKCB (protein kinase C beta)
- PRMT1 (protein arginine methyltransferase 1)
- PRMT2 (protein arginine methyltransferase 2)
- PTCH1 (patched 1)
- PTK7 (protein tyrosine kinase 7 (inactive))
- RNMT (RNA guanine-7 methyltransferase)
- SARDH (sarcosine dehydrogenase)
- SCRIB (scribble planar cell polarity protein)
- SHH (sonic hedgehog signaling molecule)
- SHMT1 (serine hydroxymethyltransferase 1)
- SHROOM3 (shroom family member 3)
- SLC19A1 (solute carrier family 19 member 1)
- SLC2A1 (solute carrier family 2 member 1)
- SOX18 (SRY-box transcription factor 18)
- SOX3 (SRY-box transcription factor 3)
- SUFU (SUFU negative regulator of hedgehog signaling)
- TBXT (T-box transcription factor T)
- TCN2 (transcobalamin 2)
- TCP1 (t-complex 1)
- TFAP2A (transcription factor AP-2 alpha)
- TNIP1 (TNFAIP3 interacting protein 1)
- TP53 (tumor protein p53)
- TRDMT1 (tRNA aspartic acid methyltransferase 1)
- TXN2 (thioredoxin 2)
- TYMS (thymidylate synthetase)
- UCP2 (uncoupling protein 2)
- VANGL1 (VANGL planar cell polarity protein 1)
- VANGL2 (VANGL planar cell polarity protein 2)
- WNT2B (Wnt family member 2B)
- WNT7B (Wnt family member 7B)
- XRCC1 (X-ray repair cross complementing 1)
- XRCC3 (X-ray repair cross complementing 3)
- ZIC1 (Zic family zinc finger 1)
- ZIC2 (Zic family zinc finger 2)
- ZIC3 (Zic family zinc finger 3)
- ZIC4 (Zic family zinc finger 4)
